sulfinpyrazone
Homo sapiens, DSigDB

Evidence: PubChem bioassay activity

Targets (9):
- VDR (vitamin D receptor): Potency 28.1838 uM
- FPR1 (formyl peptide receptor 1): IC50_MICROM 14.4 uM
- CYP3A4 (cytochrome P450 family 3 subfamily A member 4): Potency 12.5893 uM
- ABCB1 (ATP binding cassette subfamily B member 1)
- ALDH1A1 (aldehyde dehydrogenase 1 family member A1): Potency 0.7943 uM
- EHMT2 (euchromatic histone lysine methyltransferase 2): Potency 7.0795 uM
- PRMT1 (protein arginine methyltransferase 1)
- HPGD (15-hydroxyprostaglandin dehydrogenase): Potency 10.0 uM; Potency 12.5893 uM; Potency 22.3872 uM
- ITGA4 (integrin subunit alpha 4)
